Organism: Danio rerio
Source: Alliance of Genome Resources disease annotations
Evidence codes: IEA electronic annotation

Associated genes (1):
- tamm41 (TAM41 mitochondrial translocator assembly and maintenance homolog): implicated via orthology, IEA based on TAMM41 (Hsa)

Disease: combined oxidative phosphorylation deficiency 56
A combined oxidative phosphorylation deficiency characterized by lethargy at birth, hypotonia, developmental delay, myopathy, and ptosis that has material basis in compound heterozygous mutation in the TAMM41 gene on chromosome 3p25.
Identifier: DOID:0070429
Synonyms: COXPD56; TAMM41-related condition
Parent terms: is a autosomal recessive disease; is a combined oxidative phosphorylation deficiency
